Self-limited neonatal/infantile epilepsy
Homo sapiens, Orphanet rare diseases and associated genes

A rare neonatal/infantile-onset epilepsy syndrome characterized by brief focal seizures between the first days and six months of life in otherwise healthy infants. Seizures often occur in clusters and may include motor symptoms and autonomic signs (including apnea and cyanosis). Occasionally generalized seizures are present. Typically, seizures resolve spontaneously without causing any long-term neurological effects.

Identifier: ORPHA:140927
Parent terms: is a Neurological channelopathy of the central nervous system due to a genetic sodium channel defect; is a Neurological channelopathy of the central nervous system due to a genetic potassium channel defect; is a Neonatal/infantile-onset epilepsy syndrome; is a Idiopathic or cryptogenic familial epilepsy syndrome with identified loci/genes

Associated genes (2):
- KCNQ2 (potassium voltage-gated channel subfamily Q member 2): disease-causing germline mutation(s), PMID:23360469
- SCN2A (sodium voltage-gated channel alpha subunit 2): disease-causing germline mutation(s), PMID:12243921
